GO term: response to interleukin-17
Species: Mus musculus
Database: Gene Ontology annotations
Description: Any process that results in a change in state or activity of a cell or an organism (in terms of movement, secretion, enzyme production, gene expression, etc.) as a result of an interleukin-17 stimulus.
Identifier: GO:0097396
Synonyms: response to IL-17
Parent terms: is a response to cytokine
Child terms with annotated genes: cellular response to interleukin-17 (27)
Aspect: biological process
Evidence codes: IMP mutant phenotype

Genes annotated directly (3):
- Cntnap2 (contactin associated protein-like 2): involved in, IMP (part of social behavior) PMID:31853066
- Fmr1 (fragile X messenger ribonucleoprotein 1): involved in, IMP (part of social behavior) PMID:31853066
- Shank3 (SH3 and multiple ankyrin repeat domains 3): involved in, IMP (part of social behavior) PMID:31853066

Further genes annotated to more specific terms (27):
- Ccl1 (C-C motif chemokine ligand 1)
- Cxcl1 (C-X-C motif chemokine ligand 1)
- Cxcl10 (C-X-C motif chemokine ligand 10)
- Dcp1b (decapping mRNA 1B)
- Ikbke (inhibitor of kappaB kinase epsilon)
- Il17a (interleukin 17A)
- Il17f (interleukin 17F)
- Il17ra (interleukin 17 receptor A)
- Il17rb (interleukin 17 receptor B)
- Il17rc (interleukin 17 receptor C)
- Il17rd (interleukin 17 receptor D)
- Il17re (interleukin 17 receptor E)
- Il1b (interleukin 1 beta)
- Il6 (interleukin 6)
- Mir1896 (microRNA 1896)
- Mir409 (microRNA 409)
- Nfkb1 (nuclear factor of kappa light polypeptide gene enhancer in B cells 1, p105)
- Nfkbiz (nuclear factor of kappa light polypeptide gene enhancer in B cells inhibitor, zeta)
- Notch1 (notch 1)
- Socs3 (suppressor of cytokine signaling 3)
- Srsf1 (serine and arginine-rich splicing factor 1)
- Stat3 (signal transducer and activator of transcription 3)
- Traf2 (TNF receptor-associated factor 2)
- Traf3ip2 (TRAF3 interacting protein 2)
- Traf5 (TNF receptor-associated factor 5)
- Traf6 (TNF receptor-associated factor 6)
- Usp25 (ubiquitin specific peptidase 25)
